Organism: Homo sapiens
Source: Harmonizome dataset Phosphosite Textmining Biological Term Annotations
Set type: biological term
Association: protein-biological term associations by occurrence of biological term in abstracts of publications describing phosphosite on protein
Measurement: association by text-mining

Genes (99):
PDGFRB, CARD9, NOS3, GRIA1, GSK3B, STK39, PICK1, PRKCD, MYL9, PFKFB2, RGS9, PRKD2, PLD1, FSCN1, SLC1A1, MAPK3, CTTN, PRKD1, DNM1, APPL1, RALBP1, MYC, CAMK2A, CHUK, PRKCB,
SDC4, AFAP1, ADD1, SLC9A3, NHERF1, FXYD1, MAP3K7, KCNAB2, CFLAR, ARHGDIA, BAD, SLC6A3, CDKN1B, STAT1, MYL7, PLD2, IKBKB, ADAM17, ILK, MAPK14, ITGB1, GRIA2, ELAVL1, SP1, SRC,
F3, ATP4A, SLC38A3, NR1H4, KCNH2, IQGAP1, TDG, NPHS1, THOC5, IRS1, CTNND1, ASS1, MPZ, PTK2, CALD1, ARHGDIB, MYH9, PRKCA, MAPK1, PPARG, CREB1, CFL1, TUBA1C, AKT1, TGFBR1,
PPP1R14A, GRIN1, BCL2, TTN, DLG1, ITGB2, PRKCI, RAB11A, PTK2B, RPS6KA1, PPARA, EIF4EBP1, GNA15, CNN3, GSK3A, YBX1, LRP1, RBCK1, RANBP3, CD36, RET, VASP, L1CAM, PRKAA1

Set: pkcalpha
